# Noncompaction Cardiomyopathy

Organism: Homo sapiens
Source: Harmonizome dataset DisGeNET Gene-Disease Associations
Set type: disease
Association: gene-disease associations curated from genetic association studies
Measurement: genetic association by data aggregation from genome-wide association and other genetic association studies

A type of cardiomyopathy characterized anatomically by deep trabeculations in the ventricular wall, which define recesses communicating with the main ventricular chamber. (Human Phenotype Ontology, HP_0012817)

Genes (15):
MYH7 HCN4 DTNA ACE DNAJC19 SDHB SDHD DES CSRP3 NUMBL MYBPC3 NUMB SDHA SDHAF1 TTN

Link: https://www.disgenet.org/browser/0/1/0/C1839832
